Organism: Homo sapiens
Source: miEAA, NPInter mature

microRNAs (29):
hsa-miR-103a-2-5p, hsa-miR-107, hsa-miR-1229-3p, hsa-miR-124-3p, hsa-miR-1253, hsa-miR-1321, hsa-miR-149-3p, hsa-miR-16-2-3p, hsa-miR-181a-3p, hsa-miR-181c-3p, hsa-miR-181d-5p, hsa-miR-3143, hsa-miR-3185, hsa-miR-34b-3p, hsa-miR-421, hsa-miR-4257, hsa-miR-4311, hsa-miR-4328, hsa-miR-4330, hsa-miR-449c-3p, hsa-miR-497-3p, hsa-miR-506-3p, hsa-miR-507, hsa-miR-510-5p, hsa-miR-512-3p,
hsa-miR-520f-3p, hsa-miR-557, hsa-miR-586, hsa-miR-93-3p

microRNA set: RAD50
